Organism: Homo sapiens
Source: Human Phenotype Ontology gene annotations

Genes with this phenotype in their diseases (12):
- ARHGAP31 (Rho GTPase activating protein 31): Adams-Oliver syndrome (ORPHA:974, very frequent)
- DACT1 (dishevelled binding antagonist of beta catenin 1): Townes-Brocks syndrome (ORPHA:857, occasional)
- DLL4 (delta like canonical Notch ligand 4): Adams-Oliver syndrome (ORPHA:974, very frequent)
- DOCK6 (dedicator of cytokinesis 6): Adams-Oliver syndrome (ORPHA:974, very frequent)
- EOGT (EGF domain specific O-linked N-acetylglucosamine transferase): Adams-Oliver syndrome (ORPHA:974, very frequent)
- ERI1 (exoribonuclease 1): spondyloepimetaphyseal dysplasia, Guo-Campeau type (OMIM:620663, 1/5)
- GDF5 (growth differentiation factor 5): fibular hypoplasia and complex brachydactyly (OMIM:228900, frequent)
- LMBR1 (limb development membrane protein 1): acheiropody (OMIM:200500, very frequent)
- NOTCH1 (notch receptor 1): Adams-Oliver syndrome (ORPHA:974, very frequent)
- NSDHL (NAD(P) dependent 3-beta-hydroxysteroid dehydrogenase NSDHL): CHILD syndrome (OMIM:308050, 2/2)
- RBPJ (recombination signal binding protein for immunoglobulin kappa J region): Adams-Oliver syndrome 3 (OMIM:614814, 1/6); Adams-Oliver syndrome (ORPHA:974, very frequent)
- SALL1 (spalt like transcription factor 1): Townes-Brocks syndrome (ORPHA:857, occasional)

Further genes annotated to more specific terms (61):
- ABCC9 (ATP binding cassette subfamily C member 9)
- ACVR1 (activin A receptor type 1)
- APC (APC regulator of Wnt signaling pathway)
- ARID1B (AT-rich interaction domain 1B)
- ARSL (arylsulfatase L)
- BHLHA9 (basic helix-loop-helix family member a9)
- BMP2 (bone morphogenetic protein 2)
- BMPR1B (bone morphogenetic protein receptor type 1B)
- CHST11 (carbohydrate sulfotransferase 11)
- CHSY1 (chondroitin sulfate synthase 1)
- CPLX1 (complexin 1)
- CTBP1 (C-terminal binding protein 1)
- DLX5 (distal-less homeobox 5)
- EIF4A3 (eukaryotic translation initiation factor 4A3)
- ERF (ETS2 repressor factor)
- FGFR1 (fibroblast growth factor receptor 1)
- FGFR2 (fibroblast growth factor receptor 2)
- FGFRL1 (fibroblast growth factor receptor like 1)
- FIG4 (FIG4 phosphoinositide 5-phosphatase)
- FLNA (filamin A)
- GJA1 (gap junction protein alpha 1)
- GLI3 (GLI family zinc finger 3)
- GPC4 (glypican 4)
- HOXA13 (homeobox A13)
- HOXD13 (homeobox D13)
- IHH (Indian hedgehog signaling molecule)
- KAT6A (lysine acetyltransferase 6A)
- KCNH1 (potassium voltage-gated channel subfamily H member 1)
- KCNJ8 (potassium inwardly rectifying channel subfamily J member 8)
- KCNN3 (potassium calcium-activated channel subfamily N member 3)
- LETM1 (leucine zipper and EF-hand containing transmembrane protein 1)
- LMNA (lamin A/C)
- LRP4 (LDL receptor related protein 4)
- MAP3K20 (mitogen-activated protein kinase kinase kinase 20)
- MGP (matrix Gla protein)
- NEK1 (NIMA related kinase 1)
- NELFA (negative elongation factor complex member A)
- NOG (noggin)
- NOTCH2 (notch receptor 2)
- NSD2 (nuclear receptor binding SET domain protein 2)
- PIGF (phosphatidylinositol glycan anchor biosynthesis class F)
- PIGG (phosphatidylinositol glycan anchor biosynthesis class G (EMM blood group))
- PORCN (porcupine O-acyltransferase)
- PTHLH (parathyroid hormone like hormone)
- PUF60 (poly(U) binding splicing factor 60)
- RIPK4 (receptor interacting serine/threonine kinase 4)
- ROBO1 (roundabout guidance receptor 1)
- ROR2 (ROR family WNT receptor 2)
- SALL4 (spalt like transcription factor 4)
- SF3B4 (splicing factor 3b subunit 4)
- SLC13A1 (solute carrier family 13 member 1)
- SMARCA4 (SWI/SNF related BAF chromatin remodeling complex subunit ATPase 4)
- SMOC1 (SPARC related modular calcium binding 1)
- TBX5 (T-box transcription factor 5)
- TOP2B (DNA topoisomerase II beta)
- TPR (translocated promoter region, nuclear basket protein)
- TRPV4 (transient receptor potential cation channel subfamily V member 4)
- VAC14 (VAC14 component of PIKFYVE complex)
- WHCR (Wolf-Hirschhorn syndrome)
- WNT10B (Wnt family member 10B)
- WNT7A (Wnt family member 7A)

Phenotype: Absent toe
Aplasia of a toe. That is, absence of all phalanges of a non-hallux digit of the foot and the associated soft tissues.
Identifier: HP:0010760
Synonyms: Absent toes; Aplasia of toe
Parent terms: is a Aplasia/Hypoplasia of toe
Child terms with annotated genes: Foot oligodactyly (11); Aplasia/Hypoplasia of the hallux (42); Adactyly (2); Aplasia/Hypoplasia of the distal phalanges of the toes (18); Aplasia/Hypoplasia of the 2nd toe (2); Aplasia/Hypoplasia of the 3rd toe (5); Aplasia/Hypoplasia of the 4th toe (2); Aplasia/Hypoplasia of the 5th toe (4); Partial absence of toe (1)
